# GANA (inhibitor)

Organism: Homo sapiens
Source: DSigDB
Evidence: text mining of abstracts

Genes named with it (2):
- ERBB2 (erb-b2 receptor tyrosine kinase 2): PMID 20452227, 23330908, 21392439, 21549758, 21567417, 23192869
- EMCN (endomucin): PMID 20532754, 20532754, 20013036, 21870866, 21922291, 20303677
